# positive regulation of triglyceride storage

Organism: Homo sapiens
Source: Gene Ontology annotations
Aspect: biological process
Evidence codes: IBA biological aspect of ancestor; IEA electronic annotation; ISS sequence or structural similarity

Any process that increases the rate, frequency or extent of sequestering of triglyceride. Triglyceride sequestration is the process of binding or confining any triester of glycerol such that it is separated from other components of a biological system.

Genes annotated directly (3):
- PLIN2 (perilipin 2): involved in, IBA
- PLIN5 (perilipin 5): involved in, ISS; IBA; IEA
- PLIN3 (perilipin 3): involved in, IBA

Identifier: GO:0010890
Synonyms: positive regulation of sequestering of triacylglycerol; positive regulation of sequestering of triglyceride; positive regulation of triglyceride sequestration
Parent terms: is a positive regulation of lipid storage; is a regulation of triglyceride storage
Regulates: positively regulates triglyceride storage
